anal mucosal leukoplakia
Homo sapiens, Harmonizome dataset HPO Gene-Disease Associations

Leukoplakia is a precancerous dermatosis of mucous membranes analogous Leukoplakia is basically a chronic inflammatory hypertrophy in which anaplasia and malignant dyskeratosis may develop and subsequently advance to an invasive squamous cell cancer. The clinical diagnosis of primary anal leukoplakia is indicated by single or multiple slightly raised,irregular, marginated, grayish-white keratinized' patches in the anal canal. Tissue biopsy is necessary for confirmation. (Human Phenotype Ontology, HP_0005212)

Link: http://compbio.charite.de/hpoweb/showterm?id=HP:0005212
Set type: phenotype
Association: gene-phenotype associations by mapping disease genes to disease phenotypes
Measurement: association by data aggregation

Genes (1):
DKC1
